Organism: Homo sapiens
Source: Harmonizome dataset Pathway Commons Protein-Protein Interactions
Set type: interacting protein
Association: protein-protein associations from low-throughput or high-throughput protein-protein interaction data
Measurement: association by data aggregation

Genes (556):
SDHA, DDX17, TEAD4, CDK5RAP2, EXOSC1, TMEM109, PKM, PLA2G4A, BCAS2, EIF2B3, ATP5PO, VPS28, PRMT1, MYL6, DENND3, HNRNPA1, RPP30, MYH10, WDR41, PTBP3, CLSTN1, XYLT1, SEC11C, ZFHX3, MYL6B,
ERP44, HNRNPA1L2, MAP7D2, TFG, DDX5, USP36, MAZ, MRPS27, RNF32, SDF4, PDCD6, KARS1, ACACA, PCBP2, NPC1L1, RCBTB1, ABCA9, MAX, TENM2, HECW2, EEF1A1, SQOR, DDX24, SNRPF, H1-3,
BICRA, SAMD9L, RPRD2, LSM2, LBX2, FBXO28, LCN12, MYL12A, POP4, UBTF, VAT1, ARCN1, RRM1, CDC23, TRAK1, GOLGA2, GIPC1, CCM2L, SHE, RFX7, NAV3, FANCM, GTF3C4, MCTP2, HMMR,
ALYREF, MARCKS, MKI67, TARDBP, RBFOX2, GFAP, SERPINE1, PRKN, CDK1, UPF2, ZNF541, SMYD4, RAB10, RAB11FIP5, RAB23, RBFA, MAP3K1, UQCRFS1, USP10, RABAC1, DDX51, CCT8, VPS37C, PSMC1, FIP1L1,
LRP1B, ACTR1A, CSMD2, WDFY3, AP3B1, ZZEF1, ETV6, TAF2, RACK1, DDX47, PPP2R3B, PLOD2, LDHB, RAG1, UBC, CROCC, SEC24B, DENND6B, TPH1, NEFM, MAD1L1, MARK2, FERMT3, HOXB5, TMEM131L,
GSTP1, PRPF19, TRIM33, RTRAF, ASH2L, MSX1, ZNF106, SPATA31H1, DHX58, ZNF354B, RRP1B, GNL3L, MAST4, PDS5B, TNS2, HOXC8, KIF12, TMPRSS11A, QPCTL, ESS2, ZNF586, ABL1, PGD, PCBP1, MSANTD4,
VPS51, TIA1, DIP2B, DDX3Y, ACACB, WRNIP1, XKRX, RAN, SRI, AHNAK2, GEMIN5, FIS1, MFHAS1, DNAJA2, TRAF6, SLC25A10, PCNT, FZR1, IKBIP, PDCD7, ATM, PRR11, KNSTRN, GSK3B, SMTN,
SETX, SERPINH1, HSPB1, KMT2A, TFCP2, ANLN, EIF2B2, BACH1, RPS14, CHAF1B, BCL7C, PLEKHH1, HSP90AA1, ACTC1, PFDN2, HIKESHI, DPM1, ATP5F1C, ETV3, MUC3A, CSE1L, NCOR2, GFPT1, RPS27L, SKA3,
OBSCN, CUL2, CAMSAP3, MYO1D, PALD1, PDHA2, TUBA1C, CDC26, CTPS1, C1orf35, RPS28, EIF2B5, SUCLG1, MYC, AIFM2, MRTFA, YKT6, SSRP1, ADAMTS20, CKAP4, EIPR1, EP400, TNRC6C, VCP, CDC42EP1,
H3-3A, SHANK2, FLYWCH1, CALCOCO2, TRIP11, MYO18A, AURKA, RPRD1A, PML, LSM14A, SSBP1, BUB1, ZNF703, SNAP29, BRD10, DES, GTSE1, NUP50, RAE1, NPTX2, RAD50, TIMM44, RBM10, TRABD2A, KIAA0319,
RER1, IMMT, POLR2A, EEF1A1P5, PRPF31, HEY1, MCF2L2, NRDC, H2AC4, MAP3K5, CSF1, RPS10, VPS37D, PHF6, FRMD6, RPS2, RUNX2, LGALS7B, PRKAR1B, PSMA3, VPS53, HGS, TMED10, RAC3, YIPF1,
JUN, ST6GALNAC6, ERBIN, ARFGAP1, TAF15, IER3IP1, TEX14, NUP155, CFL1, CCT5, ARG1, KCNG3, PPA2, SEC16A, AP4B1, MAGEB10, TF, ZBTB40, LGALS1, H1-1, FN1, CACNA1G, SNRPD2, RAB8B, KLF10,
THOC2, H2AZ1, EIF2B1, MED30, LUZP1, FAF2, HK1, ALPK3, EHHADH, LOX, DYNC1LI1, TOPBP1, DDX3X, DNAH8, ZNF740, ANAPC10, EIF2B4, MIB1, ARL1, SMC6, MAPK1, IRF3, CYBA, COL1A1, SYNE1,
NOMO2, TUBB3, ARID4B, SPAG5, HADHB, TCP1, SRP19, CCT4, RPL26L1, XPO1, NFIL3, VPS52, UPF1, TNPO2, LENG1, GCN1, KLF16, SNX3, HMGB1, CNOT11, KANK2, POLD1, YAF2, BET1, SEPTIN9,
CLEC11A, NAIP, POM121, FAM117B, WDR48, MED8, TNPO1, FZD10, HIRA, RALGAPA1, POLR3A, RPS16, PLK1, AHNAK, SF3B5, RPS4X, OPHN1, RAB1A, INSM1, BRWD1, ITGAL, CCDC59, CCT3, RPS19BP1, PREX2,
CYP2U1, RUVBL1, CEP57L1, TUBB, RPS27, MED12L, DAZAP1, NME4, RPL35A, RPL38, COX5B, RPL30, MVB12A, MAGI1, PDCD6IP, WIPF1, RBM39, HSPA1L, XPO5, NUP98, ATP6V1D, TRAP1, HOXB9, CNOT12, TXN,
ZBTB18, ZNF768, PPIL1, SIPA1L3, MIDEAS, TSG101, RUNX1, FRMPD4, CTR9, PRRC2A, AGK, PRC1, RAB3D, CFAP91, ZC3H7B, TPP1, BAHCC1, TRPM1, NPR1, IL1B, KHSRP, ZMAT5, NOS3, SMARCB1, VPS37B,
ARID5B, CENPV, FASTKD1, SH3RF1, MAP7D1, TNFRSF18, SMARCA5, TUFM, ASF1A, BPTF, KALRN, POLG, TUBGCP3, OTUD4, KIF20B, UBA1, PDLIM4, CBFB, RIMS2, CPSF6, PADI2, SBNO2, TRRAP, PRG4, CLASP1,
DYNLL2, TUBA4A, ADNP, RPS11, CPSF2, PSMD2, TBL2, CEP170, EIF2S3, PTBP1, TUBA1A, CHAF1A, ZC3H18, GABRR1, TUBG1, TDG, TSGA10, MATN4, FOXC2, AGPAT1, IGF2BP2, FOSL2, MRPL14, DNAJC9, CAVIN3,
TMPO, COA5, TUBB6, ABCB1, NBR1, ABCA1, SACS, MTRF1, RNPC3, KCTD9, TNR, CDK2, PSEN2, HSD17B4, ABRA, CNOT4, HNRNPC, AKAP9, CAD, SNRPA, PITX2, PPIP5K2, FUS, UBA52, HSPA5,
LGALS3BP, USP48, DNAJB12, HOXC9, EEF1A2, PHF20, C4A, IPO5, SGO2, TERF2, RPS7, DUSP15, FLNA, PLS3, ELFN1, MAP1A, EPC1, DIRAS2, SACK1D, CEP76, NCOR1, SUCLG2, CTBP1, DYNLRB1, LIMS1,
AJAP1, NACA, DACT1, GATAD2A, CELF2, HOXA9, MCM4, CDV3, MAP3K7, SNRNP35, MRGBP, H2BC14, CDC42, CNTN5, ECSIT, CALD1, PFKP, TEX2, HCFC2, MUC5AC, SNX19, ANXA2, GPR158, TP53, RPS21,
HOXA10, MZT2B, SNRPE, RPL11, ARL8B, IL16

Set: CEP55
centrosomal protein 55kDa.  (NCBI Entrez Gene Database, 55165)
Link: http://www.ncbi.nlm.nih.gov/gene/55165
